GOBP_REGULATION_OF_GLIAL_CELL_DIFFERENTIATION
Homo sapiens, MSigDB 2026.2.Hs, GO biological process

regulation of glial cell differentiation

Exact source: GO:0045685

Members (50):
BIN1, BMP2, CDK1, CLCF1, CLCN2, CXCR4, DAAM2, DAG1, DICER1, DRD3, DUSP10, DUSP15, EGR2, EPHA4, F2, HES1, HES5, ID2, IL34, IL6, LDLR, MAG, MBD1, MDK, MIR142,
MIR181B1, MIR181C, MYRF, NF1, NOG, NOTCH1, NR1D1, OPALIN, PRMT5, PTN, PTPRZ1, QKI, SERPINE2, SLC45A3, SOX1, SPINT1, TENM4, TGFB1, TMEM98, TNFRSF1B, TNFRSF21, TREM2, TTBK1, ZNF365, ZNF488
